Organism: Homo sapiens
Source: Gene Ontology annotations
Aspect: molecular function
Evidence codes: EXP inferred from experiment; IDA direct assay; IEA electronic annotation; IMP mutant phenotype; TAS traceable author statement

Genes annotated directly (4):
- SLC16A9 (solute carrier family 16 member 9): enables, IDA PMID:21886157
- SLC22A16 (solute carrier family 22 member 16): enables, IDA PMID:12089149; IDA PMID:20037140; TAS
- SLC22A4 (solute carrier family 22 member 4): enables, IDA PMID:16729965; IEA
- SLC22A5 (solute carrier family 22 member 5): enables, IDA PMID:10454528; IDA PMID:10966938; IDA PMID:15238359; IDA PMID:15523054; 5 more

Further genes annotated to more specific terms (3):
- SLC22A1 (solute carrier family 22 member 1)
- SLC25A20 (solute carrier family 25 member 20)
- SLC6A14 (solute carrier family 6 member 14)

GO term: carnitine transmembrane transporter activity
Enables the transfer of carnitine across a membrane. Carnitine is a compound that participates in the transfer of acyl groups across the inner mitochondrial membrane.
Identifier: GO:0015226
Synonyms: vitamin Bt transporter activity
Parent terms: is a quaternary ammonium group transmembrane transporter activity; is a modified amino acid transmembrane transporter activity
Child terms with annotated genes: carnitine:O-acyl-L-carnitine antiporter activity (1); (R)-carnitine transmembrane transporter activity (3)
